Organism: Homo sapiens
Source: ChEA3 tissue library, urinary
Content: genes co-expressed with the factor in samples of this tissue

Co-expressed genes (300):
ZFP42, USP44, DNMT3B, ZSCAN10, VRTN, POLR3G, POU5F1, TRIM71, RND2, L1TD1, LIN28A, GABRB3, GUCA1A, CNMD, SLC7A3, TERF1, RP11-277E18.2, RP11-640N20.6, CACNG7, UCMA, NANOGP8, CRIPTO, SOX2, C1orf94, FGFBP3,
DPPA4, AASS, NLGN4X, DPPA5, CYP2A13, CCDC63, C13orf42, OPTC, LRAT, CAMKV, FAM131B, GABRA5, ADD2, NKAIN1, CPNE9, PTPRZ1, PRDM14, C19orf84, HES3, ANOS1, GET1P1, SYNDIG1L, PCYT1B, RIT2, PHC1,
FEZF1, PMEL, RP5-1155K23.4, RPL39L, CFAP95, STK26, IGSF1, OTX2, TUNAR, NLN, KIF5A, TMEM151B, TMEM132B, GRPR, RP11-359E7.3, HCN4, SEPHS1, SALL2, CRYBA4, GRID2, LRRN1, HSP90AB1, PLA2G3, GH2, GYG2,
CRYGEP, CRABP1, LRRK1, LHFPL1, VASH2, GPC4, ZDHHC22, FOXH1, HAPLN4, CTD-2561J22.3, RP11-320A16.1, HLA-DPA3, AP1S2, CHEK2, CENPVL1, RP11-141O19.1, RP11-114H24.2, SYT6, ZNF589, NAP1L3, FOXA3, C5orf47, HNRNPA1, KRTAP13-4, OR52A1,
GPR139, CCKBR, CTD-2537I9.19, CHGA, PABPC1L2B, CALN1, PKIB, TMEM121B, NDUFAF7, SLC2A3, CYP26A1, GPR176, RP11-547M24.1, RP11-486M3.3, ZIC3, APELA, GPR19, PROKR1, HTR1A, RIMS3, RAB39B, GPM6B, GARIN1B, ABHD12B, PYDC1,
CUZD1, M1AP, TAFA4, MEGF10, MTA3, UGP2, CENPH, RP11-350D17.3, DPPA3, NKX1-2, PPM1J, DAZL, VN1R46P, CA14, SEPTIN3, PPP1CC, HHLA1, BNIP3P9, RP11-240B13.2, CYP2S1, TESMIN, ECEL1P2, EIF4E1B, GTF2E1, RMI2,
SLC27A6, ZNF398, CTPS2, RP11-554D14.2, BUB1B, ZIC2, MSH2, PDZD4, ATP1A2, CDX4, SLC16A1, GLS2, IGF2BP3, CCDC172, MSANTD3-TMEFF1, SINHCAF, NELL2, PTPN5, GLT1D1, AKAP14, FNDC7, CDCA7L, SPATA31A6, ETV3L, MSX2P1,
RPL7P20, RAB3C, PSIP1, HTR3A, LRIG1, PDYN, LRRC37A12P, MYOZ3, RBPMS2, PAICSP7, CRYGB, CHEK1, MOB4, ZBTB39, SCGB3A2, NANOGP2, GFY, IGLON5, CCNJ, TRIM36, TEX13B, ACTN3, OR52N2, ADCYAP1R1, ARID3B,
CCNG1, SLC25A21, CRIPTO3, RP11-168P6.2, FKBP1B, CEBPZ, OR7E5P, CATSPER4, CCNB1IP1, WDHD1, PLAAT5, HSPE1-MOB4, RNASEH1P1, PAICS, UNC5D, LCK, KLHL7, CHRNA9, IDO1, PHC1P1, JARID2, DNA2, CTSV, MAP2K6, ECEL1P1,
SET, GFPT2, IGSF21, GNAL, SYN3, RP11-478C6.5, ARHGAP19, VRK1, BEND4, CNTNAP2, ZNF649, PPM1E, DDX25, GINS1, INPP5F, KIF5C, NUDT10, NFE2L3, TNFSF11, SALL4, DPPA2, NPM1, SOX3, VAT1L, WDR12,
RLN3, DLGAP5, ANO10, NAP1L2, PPAT, DEPDC1B, ZNF738, CECR2, GRIA4, LIN28B, CCDC92B, STRBP, FXYD7, DPYSL3, GDPD2, NCAN, ATCAY, UNC13A, CST11, SNCB, PPIAP14, AUNIP, TDP1, OLFM2, PLP1,
NUP54, KLHL23, SLC2A14, FOXI3, PRIM1, AKIRIN1, AGPAT5, TEX10, PROKR2, PRB3, SLC25A3P1, ZC4H2, NLGN3, RFPL3, TNFRSF8, FAM169A, GCNT2, DESI2, TMEM108, WIPF3, TRIM37, HAUS1, NASP, WDCP, GPR63

Transcription factor: NR6A1 (nuclear receptor subfamily 6 group A member 1)
